Organism: Homo sapiens
Source: Gene Ontology annotations
Aspect: molecular function
Further genes annotated only to more specific terms: 1066
Evidence codes: IBA biological aspect of ancestor; IC inferred by curator; IDA direct assay; IEA electronic annotation; IMP mutant phenotype; ISS sequence or structural similarity; NAS non-traceable author statement; TAS traceable author statement

Genes annotated directly (115):
- TLR10 (toll like receptor 10): enables, TAS PMID:11267672; IEA
- OR52A1 (olfactory receptor family 52 subfamily A member 1): enables, TAS PMID:10512676
- CD72 (CD72 molecule): enables, NAS PMID:1711157; IDA (directly positively regulates protein tyrosine phosphatase activity) PMID:27810925; IEA; IBA
- LGR5 (leucine rich repeat containing G protein-coupled receptor 5): enables, IDA PMID:21693646; IDA PMID:22815884; IEA
- EDA2R (ectodysplasin A2 receptor): enables, IDA PMID:11039935; IBA
- SLC22A17 (solute carrier family 22 member 17): enables, ISS
- NFAM1 (NFAT activating protein with ITAM motif 1): enables, IDA PMID:12615919; IEA; IBA
- INTS6 (integrator complex subunit 6): enables, TAS PMID:10467397
- CD3E (CD3 epsilon subunit of T-cell receptor complex): enables, IDA (part of T cell receptor signaling pathway; occurs in T cell; occurs in plasma membrane; has input LCK; directly positively regulates non-membrane spanning protein tyrosine kinase activity) PMID:38614099; IC (part of alpha-beta T cell receptor complex) PMID:9485181; IEA; IBA
- LGR4 (leucine rich repeat containing G protein-coupled receptor 4): enables, IDA PMID:21727895; IDA PMID:22815884; IEA
- TREM2 (triggering receptor expressed on myeloid cells 2): enables, IDA (part of cellular response to amyloid-beta; has input TYROBP; directly positively regulates protein-macromolecule adaptor activity) PMID:29518356; IDA PMID:30333625; IBA; IEA
- PLXNB1 (plexin B1): enables, NAS PMID:10520995
- TLR6 (toll like receptor 6): contributes to, IDA (part of toll-like receptor TLR6:TLR2 signaling pathway; part of antibacterial innate immune response; occurs in plasma membrane) PMID:20406817 | enables, IEA
- CLEC12A (C-type lectin domain family 12 member A): enables, IMP PMID:15238421; IDA PMID:38367667; IDA PMID:38386511; IDA PMID:39143217; 2 more
- CLDN4 (claudin 4): enables, TAS PMID:9334247
- CLDN3 (claudin 3): enables, TAS PMID:9334247
- LGR6 (leucine rich repeat containing G protein-coupled receptor 6): enables, ISS
- KLRF1 (killer cell lectin like receptor F1): enables, TAS PMID:10671213; IDA (part of NK T cell activation; occurs in mature NK T cell; occurs in plasma membrane) PMID:17057721
- KIR2DS1 (killer cell immunoglobulin like receptor, two Ig domains and short cytoplasmic tail 1): enables, NAS PMID:8627176; IBA
- CHRNA7 (cholinergic receptor nicotinic alpha 7 subunit): enables, IDA (part of negative regulation of canonical NF-kappaB signal transduction; part of negative regulation of cytokine production involved in inflammatory response; occurs in macrophage; occurs in plasma membrane) PMID:16968406; IDA (part of negative regulation of cytokine production involved in inflammatory response; occurs in macrophage; occurs in plasma membrane) PMID:16968406; IEA
- LMBR1L (limb development membrane protein 1 like): enables, IDA PMID:11287427; IBA
- EGFR (epidermal growth factor receptor): enables, IDA PMID:7736574
- SCARF1 (scavenger receptor class F member 1): enables, TAS PMID:9395444
- TRPV1 (transient receptor potential cation channel subfamily V member 1): enables, ISS
- MRGPRX1 (MAS related GPR family member X1): enables, IMP PMID:20004959; IEA
- GP1BB (glycoprotein Ib platelet subunit beta): enables, NAS PMID:3353370
- CR2 (complement C3d receptor 2): enables, IDA (part of type I interferon-mediated signaling pathway) PMID:1849076; NAS PMID:2827171
- EDAR (ectodysplasin A receptor): enables, NAS PMID:10431241; IDA PMID:11039935; IBA
- CD7 (CD7 molecule): enables, IDA (part of positive regulation of T cell cytokine production; occurs in plasma membrane) PMID:10652336
- LILRB5 (leukocyte immunoglobulin like receptor B5): enables, TAS PMID:9548455
- CD69 (CD69 molecule): enables, IDA (part of negative regulation of T-helper 17 cell lineage commitment; directly positively regulates protein tyrosine kinase activity) PMID:24752896; IC (part of negative regulation of inflammatory response) PMID:35930205; TAS PMID:8340758; IBA
- KLRC2 (killer cell lectin like receptor C2): enables, TAS PMID:9683661
- NRXN3 (neurexin 3): enables, NAS PMID:18923512; IBA
- CD79B (CD79b molecule): contributes to, ISS (part of B cell receptor signaling pathway; has input LYN; directly positively regulates protein tyrosine kinase activity); IBA | enables, IEA
- SPN (sialophorin): enables, TAS PMID:1683685; IEA
- TNFRSF8 (TNF receptor superfamily member 8): enables, TAS PMID:1310894; IEA
- KLRD1 (killer cell lectin like receptor D1): enables, TAS PMID:7589107
- EVI2A (ecotropic viral integration site 2A): enables, NAS PMID:2117566
- KLRC1 (killer cell lectin like receptor C1): enables, TAS PMID:2007850
- LILRB3 (leukocyte immunoglobulin like receptor B3): enables, TAS PMID:9278324
- KIR2DL4 (killer cell immunoglobulin like receptor, two Ig domains and long cytoplasmic tail 4): enables, TAS PMID:8946682
- TLR4 (toll like receptor 4): enables, NAS PMID:11970998; IDA PMID:15618008; IEA
- CD79A (CD79a molecule): contributes to, ISS (part of B cell receptor signaling pathway; has input LYN; directly positively regulates protein tyrosine kinase activity); IBA | enables, IEA
- TLR1 (toll like receptor 1): enables, NAS PMID:11081518; IEA
- IGSF6 (immunoglobulin superfamily member 6): enables, TAS PMID:9809579
- IL11RA (interleukin 11 receptor subunit alpha): enables, TAS PMID:7670098
- MRC1 (mannose receptor C-type 1): enables, IBA; IEA
- KIR2DS2 (killer cell immunoglobulin like receptor, two Ig domains and short cytoplasmic tail 2): enables, NAS PMID:8627176; IBA
- ENG (endoglin): enables, NAS PMID:18974388
- GIPR (gastric inhibitory polypeptide receptor): enables, TAS PMID:7556958; IEA
- IL21R (interleukin 21 receptor): enables, IDA PMID:11016959
- TNFRSF11A (TNF receptor superfamily member 11a): enables, IDA PMID:9367155; IEA
- DNER (delta/notch like EGF repeat containing): enables, TAS PMID:11950833
- CD28 (CD28 molecule): enables, IDA (has input T cell receptor complex; part of positive regulation of T cell receptor signaling pathway) PMID:11279501; IDA (part of positive regulation of T cell receptor signaling pathway; has input T cell receptor complex; directly positively regulates MHC class II receptor activity) PMID:12196291; TAS (occurs in plasma membrane; directly positively regulates protein-macromolecule adaptor activity) PMID:9784967
- NOTCH1 (notch receptor 1): enables, IDA (part of Notch signaling pathway) PMID:23839946; IEA
- TREM1 (triggering receptor expressed on myeloid cells 1): enables, IDA (occurs in cell surface) PMID:17098818; IBA
- GP6 (glycoprotein VI platelet): enables, TAS PMID:10822077; IBA
- P2RX6 (purinergic receptor P2X 6): enables, TAS PMID:9242461
- NPC1 (NPC intracellular cholesterol transporter 1): enables, TAS PMID:10521290
- GABRQ (gamma-aminobutyric acid type A receptor subunit theta): enables, TAS PMID:10449790; IEA
- PDCD1 (programmed cell death 1): enables, IDA (occurs in plasma membrane) PMID:11015443; IDA (part of negative regulation of T cell activation; part of negative regulation of T cell mediated immune response to tumor cell) PMID:21276005; IDA (part of negative regulation of T cell receptor signaling pathway; part of negative regulation of T cell activation; directly positively regulates non-membrane spanning protein tyrosine phosphatase activity) PMID:26602187; IDA (has input PTPN11; part of negative regulation of T cell receptor signaling pathway; part of negative regulation of T cell activation) PMID:32184441; 1 more
- CLEC1A (C-type lectin domain family 1 member A): enables, TAS PMID:10671229; IBA
- IL27RA (interleukin 27 receptor subunit alpha): enables, TAS PMID:9600072; IEA
- LRP8 (LDL receptor related protein 8): enables, TAS PMID:8626535; IEA
- LEPR (leptin receptor): enables, TAS PMID:9537324
- NGFR (nerve growth factor receptor): enables, TAS PMID:1846035
- CLEC1B (C-type lectin domain family 1 member B): enables, TAS PMID:10671229; IDA PMID:18955485; IBA
- ACKR5 (atypical chemokine receptor 5): enables, TAS PMID:9367907
- NCR2 (natural cytotoxicity triggering receptor 2): enables, TAS PMID:10049942
- FCGR2C (Fc gamma receptor IIc (gene/pseudogene)): enables, NAS PMID:2531080
- HAVCR2 (hepatitis A virus cellular receptor 2): enables, IDA (part of negative regulation of T-helper 1 type immune response) PMID:16286920; IBA
- IL1R1 (interleukin 1 receptor type 1): enables, TAS PMID:2530587
- NRXN2 (neurexin 2): enables, NAS PMID:18923512; ISS; IBA
- SELE (selectin E): enables, IMP PMID:12960351
- CD3G (CD3 gamma subunit of T-cell receptor complex): enables, IMP PMID:12794121; IC (part of alpha-beta T cell receptor complex) PMID:9485181; IEA; IBA
- SLAMF1 (signaling lymphocytic activation molecule family member 1): enables, TAS PMID:7617038
- GLP1R (glucagon like peptide 1 receptor): enables, TAS PMID:8405712; IEA
- P2RX5 (purinergic receptor P2X 5): enables, TAS PMID:9414125
- LILRA1 (leukocyte immunoglobulin like receptor A1): enables, TAS PMID:9548455
- GPR158 (G protein-coupled receptor 158): enables, ISS; IEA
- ERBB3 (erb-b2 receptor tyrosine kinase 3): enables, IEA; ISS PMID:7514177
- CD247 (CD247 molecule): enables, IC (part of alpha-beta T cell receptor complex) PMID:9485181; IEA
- TGFBR3 (transforming growth factor beta receptor 3): enables, IDA (part of BMP signaling pathway) PMID:18184661
- PLXNB2 (plexin B2): enables, IDA (part of receptor-mediated endocytosis) PMID:29100074; IEA
- ACKR1 (atypical chemokine receptor 1 (Duffy blood group)): enables, TAS PMID:9058825
- ICAM1 (intercellular adhesion molecule 1): enables, TAS PMID:2538243
- CD27 (CD27 molecule): enables, NAS PMID:14556986; IDA PMID:28011863; IEA
- CLEC4M (C-type lectin domain family 4 member M): enables, NAS PMID:11257134
- AGER (advanced glycosylation end-product specific receptor): enables, TAS PMID:1378843
- SIGLEC8 (sialic acid binding Ig like lectin 8): enables, TAS PMID:10625619
- ITGAL (integrin subunit alpha L): enables, IMP PMID:19029120
- CLEC4A (C-type lectin domain family 4 member A): enables, TAS PMID:10438934
- TLR2 (toll like receptor 2): contributes to, IDA (part of toll-like receptor TLR6:TLR2 signaling pathway; part of antibacterial innate immune response; occurs in plasma membrane) PMID:20406817 | enables, IEA
- MARCO (macrophage receptor with collagenous structure): enables, TAS PMID:10331948
- LYVE1 (lymphatic vessel endothelial hyaluronan receptor 1): enables, IBA; IEA
- CD4 (CD4 molecule): enables, TAS PMID:10358157
- TRGC2 (T cell receptor gamma constant 2): enables, NAS PMID:3458221
- CD300C (CD300c molecule): enables, TAS PMID:1349532; IBA
- NRXN1 (neurexin 1): enables, ISS; IBA
- KLRB1 (killer cell lectin like receptor B1): enables, TAS PMID:8077657
- SCARB2 (scavenger receptor class B member 2): enables, TAS (occurs in lysosomal membrane) PMID:25202012
- KLRC3 (killer cell lectin like receptor C3): enables, TAS PMID:9683661; IEA
- TLR3 (toll like receptor 3): enables, NAS PMID:12054664; IDA PMID:12471095; IEA
- BCAM (basal cell adhesion molecule (Lutheran blood group)): enables, TAS PMID:7777537
- BMPR1B (bone morphogenetic protein receptor type 1B): enables, IDA (part of BMP signaling pathway) PMID:18184661
- SEMA4D (semaphorin 4D): enables, IMP PMID:20877282
- ERBB2 (erb-b2 receptor tyrosine kinase 2): enables, IDA PMID:7514177
- CD3D (CD3 delta subunit of T-cell receptor complex): enables, IC (part of alpha-beta T cell receptor complex) PMID:9485181; IEA; IBA
- LAG3 (lymphocyte activating 3): enables, IDA PMID:35761082; IDA (part of negative regulation of T cell receptor signaling pathway) PMID:35761082; IDA (part of negative regulation of T cell receptor signaling pathway) PMID:37788323; IDA (part of negative regulation of T cell receptor signaling pathway) PMID:40101708; 3 more
- ITGB2 (integrin subunit beta 2): enables, IMP PMID:19029120
- RYK (receptor like tyrosine kinase): enables, IDA PMID:10454588; IEA
- CLEC2D (C-type lectin domain family 2 member D): enables, TAS PMID:10541800
- ADGRE5 (adhesion G protein-coupled receptor E5): enables, TAS PMID:7636245; IEA
- ANTXR1 (ANTXR cell adhesion molecule 1): enables, IDA PMID:16762926; IBA
- DCC (DCC netrin 1 receptor): enables, TAS PMID:8861902

Genes annotated directly: enables, IBA (66):
A0A191URJ7, A0A1W2PQF6, A0A1W2PRS3, A0A2R8YCY7, A0A5F9Z9Y6, A0A5F9ZH88, A1BG, ANTXR2, ANTXRL, CD300A, CD300E, CD300H, CD300LB, CD300LD, CD300LF, CD300LG, CD44, FCAMR, FCAR, FCMR, FCRL1, FCRL2, FCRL3, FCRL4, FCRL5,
FCRL6, FCRLA, FCRLB, GABBR2, IGSF1, IL40, KIR2DL1, KIR2DL2, KIR2DL3, KIR2DL5A, KIR2DL5B, KIR2DP1, KIR2DS3, KIR2DS4, KIR2DS5, KIR3DL1, KIR3DL2, KIR3DL3, KIR3DP1, KIR3DS1, KIR3DX1, KREMEN1, KREMEN2, LAIR1, LAIR2,
LMBR1, LOC128966728, LY75, MILR1, MRC2, NCR1, PECAM1, PIGR, PILRA, PILRB, PLA2R1, TARM1, TMIGD3, TNFRSF19, TREML1, VSTM1

Genes annotated directly: enables, IEA (112):
ADCYAP1R1, ADGRA1, ADGRA2, ADGRA3, ADGRB1, ADGRB2, ADGRB3, ADGRD1, ADGRD2, ADGRE1, ADGRE2, ADGRE3, ADGRE4P, ADGRF1, ADGRF2P, ADGRF3, ADGRF4, ADGRF5, ADGRG1, ADGRG2, ADGRG3, ADGRG4, ADGRG5, ADGRG6, ADGRG7,
ADGRL1, ADGRL2, ADGRL3, ADGRL4, ADGRV1, CALCR, CALCRL, CD160, CELSR1, CELSR2, CELSR3, CHRFAM7A, CHRNA1, CHRNA10, CHRNA2, CHRNA3, CHRNA4, CHRNA5, CHRNA6, CHRNA9, CHRNB1, CHRNB2, CHRNB3, CHRNB4, CHRND,
CHRNE, CHRNG, CRHR1, CRHR2, EPHB3, EPOR, FAS, FCER1G, FLT3, FZD1, FZD10, FZD2, FZD3, FZD4, FZD5, FZD6, FZD7, FZD8, FZD9, GABRA1, GABRA2, GABRA3, GABRA4, GABRA5, GABRA6,
GABRB1, GABRB2, GABRB3, GABRD, GABRE, GABRG1, GABRG2, GABRG3, GABRP, GABRR1, GABRR2, GABRR3, GCGR, GHRHR, GLP2R, GLRA1, GLRA2, GLRA3, GLRB, GPR157, HTR3A, HTR3B, HTR3C, HTR3D, HTR3E,
MRGPRX2, MRGPRX3, MRGPRX4, PTH1R, PTH2R, SCTR, SMO, THBD, TLR5, VIPR1, VIPR2, ZACN

Complexes and other annotated entities (27):
- Glycoprotein Ib-IX-V complex: enables, IDA PMID:1939645
- Glycoprotein Ib-IX-V-Filamin-A complex: enables, NAS PMID:16293600
- Integrin alpha1-beta1 complex: enables, NAS PMID:22451694
- Integrin alpha10-beta1 complex: enables, NAS PMID:19693543
- Integrin alpha11-beta1 complex: enables, NAS PMID:19693543
- Integrin alpha2-beta1 complex: enables, NAS PMID:19693543
- Integrin alpha3-beta3 complex: enables, NAS PMID:19693543
- Integrin alpha4-beta1 complex: enables, NAS PMID:30819933
- Integrin alpha4-beta7 complex: enables, NAS PMID:22232704
- Integrin alpha5-beta1 complex: enables, NAS PMID:22451694
- Integrin alpha6-beta1 complex: enables, NAS PMID:9679049
- Integrin alpha9-beta1 complex: enables, NAS PMID:19693543
- Integrin alphaE-beta7 complex: enables, NAS PMID:38781659
- Integrin alphaIIb-beta3 complex: enables, NAS PMID:19693543
- Integrin alphaL-beta2 complex: enables, NAS PMID:19693543
- Integrin alphaM-beta2 complex: enables, NAS PMID:18083624
- Integrin alphav-beta1 complex: enables, NAS PMID:19693543
- Integrin alphav-beta3 complex: enables, NAS PMID:19693543
- Integrin alphav-beta5 complex: enables, NAS PMID:19693543
- Integrin alphav-beta6 complex: enables, NAS PMID:19693543
- Integrin alphav-beta8 complex: enables, NAS PMID:11970960
- Integrin alphaX-beta2 complex: enables, NAS PMID:19693543
- LY96-TLR4 toll-like receptor complex: enables, IDA PMID:14607928
- Prolow-density lipoprotein receptor-related protein 1 complex: enables, IDA PMID:26005850
- TLR1-TLR2 toll-like receptor complex: enables, IDA PMID:16893894
- TLR2-TLR6 toll-like receptor complex: enables, IDA (part of toll-like receptor TLR6:TLR2 signaling pathway; part of antibacterial innate immune response; occurs in plasma membrane) PMID:20406817; IDA PMID:23626692
- TLR4-TLR6 toll-like receptor complex: enables, IDA PMID:20037584

GO term: transmembrane signaling receptor activity
Combining with an extracellular or intracellular signal and transmitting the signal from one side of the membrane to the other to initiate a change in cell activity or state as part of signal transduction.
Identifier: GO:0004888
Synonyms: transmembrane signalling receptor activity
Parent terms: is a signaling receptor activity
Child terms with annotated genes: opsonin receptor activity (5); complement receptor activity (12); cytokine receptor activity (102); G protein-coupled receptor activity (869); olfactory receptor activity (436); osmosensor activity (7); death receptor activity (13); netrin receptor activity (5); axon guidance receptor activity (11); glutamate receptor activity (26); hedgehog receptor activity (3); sulfonylurea receptor activity (2); taste receptor activity (29); acetylcholine receptor activity (19); nucleotide receptor activity (20); latrotoxin receptor activity (2); GABA receptor activity (23); semaphorin receptor activity (13); transmembrane receptor protein phosphatase activity (17); transmembrane receptor protein kinase activity (79); immunoglobulin receptor activity (14); MHC class I receptor activity (20); MHC class Ib receptor activity (9); MHC class II receptor activity (14); apolipoprotein A-I receptor activity (2); reelin receptor activity (2); collagen receptor activity (6); neuregulin receptor activity (3); Wnt receptor activity (15); serotonin receptor activity (6); mechanoreceptor activity (1)
